C12orf42 (Homo sapiens): relations recorded in MSigDB transcription factor motif sets

C12orf42 has its expression controlled by CDC5L; GATA1; GFI1; IL10; IRF1; LEF1; MECOM; MEIS1; MSX1; PAX2; POU1F1; POU3F2; STAT1; STAT2; TCF3; TGIF1; ZEB1.